Organism: Homo sapiens
Source: Orphanet rare diseases and associated genes

Associated genes (1):
- LCAT (lecithin-cholesterol acyltransferase): disease-causing germline mutation(s) (loss of function), PMID:9162740

Disease: Fish-eye disease
Fish eye disease (FED) is a form of genetic LCAT (lecithin-cholesterol acyltransferase) deficiency characterized clinically by corneal opacifications, and biochemically by significantly reduced HDL cholesterol and partial LCAT enzyme deficiency.
Identifier: ORPHA:79292
Parent terms: is a LCAT deficiency
